Organism: Homo sapiens
Source: DisGeNET, curated associations
Class: Disease or Syndrome

Associated genes (9):
- THBD (thrombomodulin): score 0.70; CTD; 1 papers
- F2 (coagulation factor II, thrombin): score 0.60; CTD; 1 papers
- SERPINA10 (serpin family A member 10): score 0.51; CTD, GENOMICS_ENGLAND; 2 papers
- FGA (fibrinogen alpha chain): score 0.50; CTD, GENOMICS_ENGLAND; 1 papers
- MTHFR (methylenetetrahydrofolate reductase): score 0.40; CTD; 1 papers
- F8 (coagulation factor VIII): score 0.32; CTD; 1 papers
- SERPIND1 (serpin family D member 1): score 0.32; CTD; 1 papers
- F13A1 (coagulation factor XIII A chain): score 0.31; CTD; 0 papers
- HABP2 (hyaluronan binding protein 2): score 0.31; CTD; 0 papers

Disease: Thrombophilia
UMLS: C0398623
